response to external biotic stimulus
Mus musculus, Gene Ontology annotations

Any process that results in a change in state or activity of a cell or an organism (in terms of movement, secretion, enzyme production, gene expression, etc.) as a result of an external biotic stimulus, an external stimulus caused by, or produced by living things.

Identifier: GO:0043207
Parent terms: is a response to external stimulus; is a response to biotic stimulus
Child terms with annotated genes: response to molecule of bacterial origin (435); response to molecule of fungal origin (8); response to other organism (1562); cellular response to external biotic stimulus (1); detection of external biotic stimulus (29)
Aspect: biological process
Further genes annotated only to more specific terms: 1563
Evidence codes: IMP mutant phenotype; ISS sequence or structural similarity

Genes annotated directly (3):
- Grp (gastrin releasing peptide): involved in, IMP PMID:28280205
- Grpr (gastrin releasing peptide receptor): involved in, IMP PMID:28280205
- Oxt (oxytocin): involved in, ISS
